# DG(15:0/0:0/20:2n6)

Organism: Homo sapiens
Source: Harmonizome dataset HMDB Metabolites of Enzymes
Set type: metabolite
Association: protein-metabolite associations by manual literature curation
Measurement: association by literature curation

Genes (108):
- UNC13C (unc-13 homolog C)
- SLC27A1 (solute carrier family 27 member 1)
- TRPC3 (transient receptor potential cation channel subfamily C member 3)
- PLCB3 (phospholipase C beta 3)
- RASGRP2 (RAS guanyl releasing protein 2)
- PCYT1A (phosphate cytidylyltransferase 1A, choline)
- PLPP3 (phospholipid phosphatase 3)
- PRKCD (protein kinase C delta)
- PLCB1 (phospholipase C beta 1)
- PRKD1 (protein kinase D1)
- PLCG2 (phospholipase C gamma 2)
- DGAT2L6 (diacylglycerol O-acyltransferase 2 like 6)
- TRPC7 (transient receptor potential cation channel subfamily C member 7)
- CHPT1 (choline phosphotransferase 1)
- DGAT2 (diacylglycerol O-acyltransferase 2)
- PGS1 (phosphatidylglycerophosphate synthase 1)
- PNLIPRP2 (pancreatic lipase related protein 2 (gene/pseudogene))
- PRKCZ (protein kinase C zeta)
- BRAF (B-Raf proto-oncogene, serine/threonine kinase)
- PLCZ1 (phospholipase C zeta 1)
- PRKCE (protein kinase C epsilon)
- DGKD (diacylglycerol kinase delta)
- ROCK1 (Rho associated coiled-coil containing protein kinase 1)
- MOGAT1 (monoacylglycerol O-acyltransferase 1)
- KSR2 (kinase suppressor of ras 2)
- KSR1 (kinase suppressor of ras 1)
- DAGLB (diacylglycerol lipase beta)
- ARHGAP29 (Rho GTPase activating protein 29)
- PRKD2 (protein kinase D2)
- DGKH (diacylglycerol kinase eta)
- ARHGAP45 (Rho GTPase activating protein 45)
- ARAF (A-Raf proto-oncogene, serine/threonine kinase)
- PLCB4 (phospholipase C beta 4)
- CDC42BPA (CDC42 binding protein kinase alpha)
- PLCG1 (phospholipase C gamma 1)
- LIPC (lipase C, hepatic type)
- CEL (carboxyl ester lipase)
- UNC13A (unc-13 homolog A)
- PNLIPRP3 (pancreatic lipase related protein 3)
- LIPG (lipase G, endothelial type)
- VAV3 (vav guanine nucleotide exchange factor 3)
- PLEKHM1 (pleckstrin homology and RUN domain containing M1)
- DGKK (diacylglycerol kinase kappa)
- MYO9B (myosin IXB)
- DEF8 (differentially expressed in FDCP 8 homolog)
- CDC42BPG (CDC42 binding protein kinase gamma)
- SGMS1 (sphingomyelin synthase 1)
- GAL3ST1 (galactose-3-O-sulfotransferase 1)
- DGKA (diacylglycerol kinase alpha)
- RASSF1 (Ras association domain family member 1)
- DAGLA (diacylglycerol lipase alpha)
- UNC13B (unc-13 homolog B)
- ROCK2 (Rho associated coiled-coil containing protein kinase 2)
- PRKCA (protein kinase C alpha)
- PRKCQ (protein kinase C theta)
- ARHGEF28 (Rho guanine nucleotide exchange factor 28)
- PLCD1 (phospholipase C delta 1)
- STAC3 (SH3 and cysteine rich domain 3)
- TNS2 (tensin 2)
- PLCD4 (phospholipase C delta 4)
- PNPLA2 (patatin like domain 2, triacylglycerol lipase)
- SGMS2 (sphingomyelin synthase 2)
- RAPGEF2 (Rap guanine nucleotide exchange factor 2)
- PRKCG (protein kinase C gamma)
- MOGAT2 (monoacylglycerol O-acyltransferase 2)
- DGKQ (diacylglycerol kinase theta)
- DGKI (diacylglycerol kinase iota)
- PRKCB (protein kinase C beta)
- PRKCI (protein kinase C iota)
- PLPP1 (phospholipid phosphatase 1)
- CDS1 (CDP-diacylglycerol synthase 1)
- PNPLA3 (patatin like domain 3, 1-acylglycerol-3-phosphate O-acyltransferase)
- DGKE (diacylglycerol kinase epsilon)
- PLCD3 (phospholipase C delta 3)
- LIPE (lipase E, hormone sensitive type)
- PNLIP (pancreatic lipase)
- PLCE1 (phospholipase C epsilon 1)
- AWAT1 (acyl-CoA wax alcohol acyltransferase 1)
- PLEKHM3 (pleckstrin homology domain containing M3)
- PNLIPRP1 (pancreatic lipase related protein 1)
- AWAT2 (acyl-CoA wax alcohol acyltransferase 2)
- AGK (acylglycerol kinase)
- TRPC6 (transient receptor potential cation channel subfamily C member 6)
- VAV2 (vav guanine nucleotide exchange factor 2)
- AKAP13 (A-kinase anchoring protein 13)
- CDIPT (CDP-diacylglycerol--inositol 3-phosphatidyltransferase)
- PNPLA4 (patatin like domain 4, phospholipase and triacylglycerol lipase)
- MOGAT3 (monoacylglycerol O-acyltransferase 3)
- PLCH1 (phospholipase C eta 1)
- ARHGEF2 (Rho/Rac guanine nucleotide exchange factor 2)
- DGAT1 (diacylglycerol O-acyltransferase 1)
- PRKCH (protein kinase C eta)
- CDC42BPB (CDC42 binding protein kinase beta)
- DGKG (diacylglycerol kinase gamma)
- RASGRP4 (RAS guanyl releasing protein 4)
- RAF1 (Raf-1 proto-oncogene, serine/threonine kinase)
- DGKB (diacylglycerol kinase beta)
- GMIP (GEM interacting protein)
- CDS2 (CDP-diacylglycerol synthase 2)
- LPL (lipoprotein lipase)
- PLPP2 (phospholipid phosphatase 2)
- PRKD3 (protein kinase D3)
- RASGRP1 (RAS guanyl releasing protein 1)
- PLCB2 (phospholipase C beta 2)
- PLCH2 (phospholipase C eta 2)
- PITPNM1 (phosphatidylinositol transfer protein membrane associated 1)
- LIPF (lipase F, gastric type)
- CIT (citron rho-interacting serine/threonine kinase)

Link: http://www.hmdb.ca/metabolites/HMDB55997
